# FLUCONAZOLE

Organism: Homo sapiens
Source: DGIdb

Targets (10):
- TARDBP (TAR DNA binding protein): DTC
- CYP2C19 (cytochrome P450 family 2 subfamily C member 19): DTC
- ALB (albumin): DTC
- HSP90AA1 (heat shock protein 90 alpha family class A member 1): DTC
- CYP1A2 (cytochrome P450 family 1 subfamily A member 2): DTC
- CYP3A5 (cytochrome P450 family 3 subfamily A member 5): PharmGKB
- CYP2C9 (cytochrome P450 family 2 subfamily C member 9): DTC, PharmGKB
- CYP51A1 (cytochrome P450 family 51 subfamily A member 1): NCI
- CYP3A4 (cytochrome P450 family 3 subfamily A member 4): DTC
- CYP2D6 (cytochrome P450 family 2 subfamily D member 6 (gene/pseudogene)): DTC
